Gene list: Eczema_Integument_GSE6012
Species: Homo sapiens
Database: Harmonizome dataset GEO Signatures of Differentially Expressed Genes for Diseases
Study: GSE6012
Link: http://www.ncbi.nlm.nih.gov/geo/query/acc.cgi?acc=GSE6012
Set type: disease perturbation
Association: gene-disease associations by differential expression of gene following disease perturbation
Measurement: gene expression by microarray

Increased expression (300):
EIF3I, ABCF1, TXNDC5, PSMD1, LAD1, IER2, IFRD2, TPBG, AARS1, EIF4G1, TRA2B, PTTG1, LY6D, EIF5, KIF18B, LDHA, GARS1, STRAP, CAPG, PSME1, SZRD1, JUP, TUBB3, NDEL1, ARPC5L,
MTDH, JUNB, CSNK1A1, CCT3, CCL13, UBE2N, ANXA7, GNL3, EIF4A1, EIF6, TMCO1, PTPRE, ENO1, HDGF, RABAC1, CCT2, PA2G4, TUBB4B, UFD1, KLK8, VCP, COPS6, VAPA, S100A14, AMD1,
KPNA2, YARS1, AMMECR1, GSTA4, GCH1, BZW2, MAP7D1, PWP1, DUOX1, GALNT6, TUT7, LIMA1, IFT57, SNRPB2, CTSA, SPRR1A, PSMD14, GDPD3, IPPK, MRPS7, S100A11, SARS1, CPA4, C4orf46, IVL,
UBE2L6, PPP4R1, NARS1, PGAM1, PRSS3, TMEM147, KATNIP, LEPROTL1, SPRR1B, CXXC1, EVI2A, PYGL, EPHA2, SMC4, BZW1, EML3, PSMA2, KIF2C, MAP4K4, PSME3, PYCARD, SLC39A11, RAB31, SERPINB3, JARID2,
AQP3, C6orf62, PTP4A1, MRPL15, YWHAQ, FIBP, SERP1, ERLIN1, HTATIP2, DDX39A, SFN, MAPK13, PSMD2, MREG, KRT5, MAP2K3, PGF, STAB1, SEH1L, ACTR3, EPHA1, PCLAF, SYNCRIP, SNRPB, ARPC5,
LYPD3, RAB5IF, MTCH2, FGFBP1, LARP1, NAPA, IGSF3, KLHDC3, TNIP2, MAEA, CYCS, SFPQ, ITGA3, ACTR1A, EIF4H, TIMM8B, PHF10, RCOR1, CLP1, SCRIB, S100A2, LYPLA2, GSTP1, TBCB, CLCA2,
MIR22HG, PIH1D1, PIM1, RARS1, XRCC5, TMEM165, TRIM32, WDR77, DUSP5, CAPN2, PRMT1, FAM162A, CCNB1, MALL, RUSC1, IDH3A, RHOD, TIMM10, ACP5, GIPC1, PSMA5, SLC5A3, CARS1, AOPEP, LRRC59,
COA3, IRF8, CA2, UBE2G1, CALM1, BMP2K, XPO6, GYS1, MCM3, UBE2D3, WBP1L, PSMD6, TMBIM6, PUM3, CD24, VEGFA, TNFRSF1A, HMOX2, KRT16, UBE2L3, YWHAZ, LAP3, PTS, SERPINB8, GNAI3,
OPN3, STX4, ACP3, IFI16, PKP3, ATP2A2, PPP1CA, GLRX3, SLC28A3, DDX41, PNP, IL4R, MCL1, ELMO3, NRBF2, CSF2RB, ZNF207, KCNJ15, SIRT7, EIF3B, CCT8, IFI27, RRM2, GFUS, PFKP,
SERPINB2, ATP5MF, PHLDA2, LRPPRC, NME1, N4BP1, GSTO1, SERPINB4, PPP6C, PRDX1, FEN1, GNG5, DBI, MLX, PARP12, ADO, UPF3B, PFN1, SULT2B1, TSR1, SPCS3, TSPO, PSMA4, MTF1, LSM1,
MSN, C1QBP, CHIC2, MORF4L2, CYB561, ANXA1, PEX6, MARK3, NUTF2, S100A7, ELAVL1, MKI67, NMI, STOML2, MAPK6, ABCE1, ZNF593, TUBA1B, ISG20L2, PSMB6, TRAP1, CKS2, PDSS1, MAPKAPK2, ITPA,
ALOX12B, DHX34, GORASP2, BIRC5, DDX52, BUB3, SRSF9, TXNL1, PSMC1, FZR1, EBNA1BP2, OXCT1, CSNK2B, HSBP1, PUS7, S100A9, UCHL3, CHD1, EIF4A3, ABCA12, UTP18, EPHX3, EMC3, ATF4, PSME2

Decreased expression (300):
RPS28, DMAC2L, RPL29, TPT1, RPL32, STX8, HNRNPA0, RPL31, EEF1A1, LANCL1, AHNAK2, NUAK1, RPL6, RPS23, RPS18, CCNI, PTPRK, ADD1, RPL36A, YPEL5, RPL22, RPL15, JAG2, RPL9, TCF7L2,
NOP53, GATAD1, ZNF395, RPL19, RPS3A, SETD3, RXRA, CCNB1IP1, TAF7, RPL13, MGST3, ADNP, SOD1, MYLK, RPL23A, ST13, APOD, GGNBP2, ATXN7L3B, KLHDC2, SNHG32, CEP350, RPLP1, RPS15, PUM1,
RPS20, RPL34, APP, GPNMB, MITF, RPL36, ATG12, ZBTB20, PCM1, RPL3, SH3BP5, RETREG2, TBC1D9B, RPL13A, RPS6, CNOT8, RPL37, DIP2C, MXRA7, FBXO42, TERF1, TRAK1, PPP3CA, CLN5, ARMCX6,
LHFPL2, RPL41, RPS24, PFDN5, FKBP9, RAB40B, SF3A1, VIPR1, EIF3E, LSM14A, TNRC6B, EAPP, PHIP, TESK1, HOXA5, CEP15, RPL10A, RPS27, RPS29, BSDC1, UXT, DDAH2, MATN2, LMBRD1, CTBP2,
KRT15, BRD3, RPL7A, CTDSP1, SKP1, IFFO2, SCFD1, CAMK2G, WDR45, KIT, IL11RA, RPS12, HELZ, TMEM43, MBTPS1, EIF4B, NR3C1, RPL30, CREBL2, GAS6, MZT2A, GOLGB1, CTSH, GSS, AR,
TNS1, AKR7A2, VEZF1, FGFR1, NSMAF, ARMCX1, PDGFRB, KCNJ5, RPS5, GAL3ST4, USP13, CRYAB, TASOR, ANKMY2, PLLP, PSMC2, EIF3H, MKRN1, DAG1, BPTF, IRS2, APOE, LGALS3, DROSHA, FHL1,
RPS6KA5, PARD3, FGFR2, NSA2, RPL4, PJA2, RNF13, NISCH, CBX1, CYB5R3, PHYH, TLR5, RPL35, RAI14, HMGN3, RPL27, PEBP1, ITIH5, ZCCHC2, TRAPPC6A, R3HDM1, ZNF43, SETD5, RPS8, HEBP1,
RPL5, LAMA5, SLC29A1, MXRA5, HNRNPA3, EIF4ENIF1, FIS1, TENT4A, HDDC2, CRTC3, RNASE4, TRIOBP, COX7A1, HIGD2A, RPL12, MSRB2, RPL39, KLHDC10, GPX4, SYNE2, SLC39A8, CREB3L2, PEX7, EIF3L, TERF2,
TM2D3, SPAG7, TSPAN8, COL18A1, EIF1, WLS, ANOS1, HMGCL, SLC25A36, RBPJ, FXR1, UBE2Q1, RPS9, SSR2, BIN1, DOCK1, RPS7, MPC1, ABHD14A, KLF2, COX7A2L, LITAF, PTTG1IP, TMEM87A, TLE2,
ERLIN2, NGRN, MAST4, MRC2, RPL36AP52, INPPL1, SMO, RPS17, SEC11A, GUSB, ASMTL, H3-3B, SOX10, BLOC1S1, CRIM1, GRHPR, POLR1D, GLG1, MRM3, QDPR, SETMAR, TMEM245, GCLC, ADNP2, TCTA,
RPS3, FZD1, PTGDS, UQCRB, RPL24, NFIB, NUCKS1, CCNG1, RPL8, DCN, MCAM, SLC31A2, NEBL, RPRM, NDN, ERP29, WASF2, SEC31A, FAM171A1, RPS10, PIK3R1, CCNG2, ITPR3, FAM174C, DUSP8,
RALGDS, SEPTIN10, ID4, CTDSPL, PAIP1, KLF11, ZNF423, BBS1, ELOB, ZSCAN18, CTSF, IGBP1, UBE2E1, GALNT11, PNRC1, ROCK2, ARIH1, CBX7, PFN2, EMX2, ARL3, WASF3, GABARAPL2, MAT2B, LOC399491
